Organism: Mus musculus
Source: Enrichr library COVID-19 Related Gene Sets 2021
Set type: gene sets from coronavirus studies: infection signatures, host interactors and screen hits
Resource: https://maayanlab.cloud/covid19/

Genes (379):
Prkacb, Spns1, Cd4, Blk, Rac2, Sgpp1, Tbl1xr1, Ssr3, Psph, Gstm1, Klk1, Sec14l1, Slc30a3, Eef2, Pigs, Cxcl13, Uba2, Mat2b, Usf2, Lrp10, Tsfm, Plin2, Madcam1, Sipa1, Gipc1,
Acaa2, Agfg1, Ctsh, Thy1, Seh1l, Tfpi, Kdelr2, Acadl, Rbms1, Usp5, Pigk, Smap2, Cd83, Naca, Csnk2a2, Csk, Tmem126a, Ankrd46, Myl12a, Pten, Pex6, Pip4k2a, Ldlr, Wdr48, Stag2,
Tec, Bgn, Ppif, Vps26b, Lasp1, Ppp6c, Gpsm3, Ptprcap, Ndufb7, Lamtor4, Ckb, Mob1a, Nxf1, Mid1ip1, Myadm, Ptms, Tram1, Cnn2, Copa, Asxl1, Cyfip2, Bphl, Prr5, Psma3, Cmtm7,
Atf4, Pex5, Sqstm1, Cope, Ggta1, Hs1bp3, Dnmt3a, Ppp3ca, Bcap31, Vamp4, Gstp1, Syk, Nfya, Fscn1, Mdn1, Itfg1, Dtx1, Ndrg1, Tk2, Cd79b, Itch, Calm2, Prkar1a, Eif4a1, Ackr5,
Cd19, Ppp1r18, Gys1, Cst3, Armcx2, Dstn, Cd74, Was, Sin3a, Ruvbl2, Mfge8, Phf7, Mrc1, Eng, Itgb1, Jarid2, Hes1, Timm22, Cd5, Tbl1x, Ppdpf, Fah, Dcn, Mapkapk2, Pcnp,
Max, Sgce, Islr, Il17ra, Rhoq, Tln1, Cd3g, Smim14, Rpl41, Tmed7, Pgam1, Ptpn22, Nr2f2, Cmtm6, Pkm, Rhoa, Gar1, Rere, Vdac2, Srsf5, Uba5, Nfkbib, Procr, Hp1bp3, Myl12b,
Gnas, Rac1, Cotl1, Erp29, Eif3b, Cav1, Stk11ip, Cd2, B4galnt1, Slc50a1, Slc44a2, S100a13, Rnase4, Slc12a2, Arfip2, Arpc4, Cd9, Akirin2, Med27, Ifitm2, Rpl19, Ppp1r21, Igf1, Tpp1, Vamp5,
Junb, Kdelr1, Gmfg, Nek7, Cycs, F5, Myo10, Cdipt, Camp, Lmo4, Ccr6, Ubqln1, Ift46, Stk10, Dnajb6, Enpp2, Glud1, Laptm5, Prkcb, Sdhaf1, Atp6v1a, Rbpj, Pfkl, Slco3a1, Crcp,
Txndc5, Fkbp3, Pdzd11, Morf4l1, Aldoa, Atp2a3, Cs, Crlf3, Mprip, Btg1, Ccl19, Pqbp1, Spib, Tbrg1, Arpc2, Pdpk1, Cebpa, Dpm2, Plbd1, Ltf, Mrps24, Gadd45b, Plekhb2, Col4a2, Cela2a,
Col6a1, Sec22b, Zcrb1, Yif1a, Galnt1, Tra2b, Ube2h, Cd37, Capn2, Zscan21, Inpp5d, Ctsa, Bmi1, Mlf2, Stt3b, Mrpl45, Crebrf, Arf1, Mbtd1, Capns1, Cadm1, Fam107b, Arhgef7, Gm2a, Igfbp3,
Pgk1, Bag6, Gng10, Stk38, Dhrs3, Atf6b, Slc25a4, Mapk6, Tmem115, Map3k1, Cd79a, Abca1, Pnrc2, Imp3, U2af2, Laptm4b, Fdx1, Txn2, Eno3, Snrpb, Anxa6, Ift88, Rab4b, Chkb, Itpr2,
Blnk, Limch1, Ube4b, S1pr1, Relb, Ppp2r1a, Rtn3, Gnai2, Furin, Krtcap2, Marcksl1, Asah1, Cpne3, Fkbp4, Prkcd, Irf4, Gpam, Uimc1, Cela1, Gsn, Eln, Csde1, Brap, Znrf2, Tsc22d4,
Nfkbia, Atox1, Ncor2, Pura, Gsk3a, Cd81, Napsa, Thrap3, Polr2a, Sod3, Dbndd2, Amz2, Glrx3, Romo1, Arfgap2, Golga7, Coro1a, Wbp11, Setdb1, Lamtor2, Rab5c, Basp1, Smad1, Oat, Galk2,
Noct, Elane, Vapb, Usp10, C2, Pxk, Pou2f2, Srsf2, Klc1, Zdhhc16, Igfbp5, Pax5, Nme2, Gnb2, Hif1a, Rplp1, Col1a1, Rangap1, Clu, Arhgdib, Ap1s1, Agap3, Lat2, Psmc5, Hhex,
Clec16a, Mif4gd, Vamp8, Mpo, Lsp1, Parm1, Ctnnd1, Sat1, Tmem176a, Adk, Zc3h3, Isoc1, Psmd7, Dnajc8, Zfp36, Ifngr1, Tmem176b, Ccni, Araf, Gtf3c1, Ddx5, Id3, Tuba1a, A4galt, Gabarapl1,
Vpreb3, Cfh, Cd55, Ankrd10

Gene list: 455 genes downregulated by IAV-infection in mouse spleen
